# Drusen

Organism: Homo sapiens
Source: DisGeNET, all sources
Class: Disease or Syndrome

Score 0.1 to 0.3 (15):
CFH, IMPG1, PRPH2, FBLN5, ABCC6, CTNNA1, EFEMP1, GUCA1A, GUCY2D, CFI, KMT2A, PLXNA2, IFT172, XYLT1, XYLT2

Score below 0.1, mostly text-mined (42):
- HTRA1 (HtrA serine peptidase 1)
- RPE (ribulose-5-phosphate-3-epimerase)
- ARMS2 (age-related maculopathy susceptibility 2)
- AMD1 (adenosylmethionine decarboxylase 1)
- AMD1P2 (adenosylmethionine decarboxylase 1 pseudogene 2)
- APOE (apolipoprotein E)
- ABCA1 (ATP binding cassette subfamily A member 1)
- VTN (vitronectin)
- ALB (albumin)
- CFB (complement factor B)
- LIPC (lipase C, hepatic type)
- VEGFA (vascular endothelial growth factor A)
- ANG (angiogenin)
- APOB (apolipoprotein B)
- APP (amyloid beta precursor protein)
- C5 (complement C5)
- FLVCR2 (FLVCR choline and putative heme transporter 2)
- CD5L (CD5 molecule like)
- CD59 (CD59 molecule (CD59 blood group))
- CLU (clusterin)
- COL8A1 (collagen type VIII alpha 1 chain)
- CRP (C-reactive protein)
- CRYAB (crystallin alpha B)
- CRYBB2 (crystallin beta B2)
- FHL1 (four and a half LIM domains 1)
- GABPA (GA binding protein transcription factor subunit alpha)
- CFHR1 (complement factor H related 1)
- CFHR2 (complement factor H related 2)
- NFE2L2 (NFE2 like bZIP transcription factor 2)
- OXA1L (OXA1L mitochondrial inner membrane insertase)
- PTGS2 (prostaglandin-endoperoxide synthase 2)
- RGR (retinal G protein coupled receptor)
- RPE65 (retinoid isomerohydrolase RPE65)
- CXCL11 (C-X-C motif chemokine ligand 11)
- SOD1 (superoxide dismutase 1)
- TIMP3 (TIMP metallopeptidase inhibitor 3)
- HERPUD1 (homocysteine inducible ER protein with ubiquitin like domain 1)
- CFHR3 (complement factor H related 3)
- KERA (keratocan)
- HPLH1 (hemophagocytic lymphohistiocytosis 1)
- ACAD10 (acyl-CoA dehydrogenase family member 10)
- AOPEP (aminopeptidase O (putative))

UMLS: C1260959
